# epididymitis

Organism: Xenopus tropicalis
Source: Alliance of Genome Resources disease annotations
Evidence codes: IEA electronic annotation

Inflammation of the EPIDIDYMIS. Its clinical features include enlarged epididymis, a swollen SCROTUM; PAIN; PYURIA; and FEVER. It is usually related to infections in the URINARY TRACT, which likely spread to the EPIDIDYMIS through either the VAS DEFERENS or the lymphatics of the SPERMATIC CORD.

Associated genes (4):
- il6 (interleukin 6): marker via orthology, IEA based on Il6 (Rno)
- il1b (interleukin 1 beta): marker via orthology, IEA based on Il1b (Rno)
- tnf (tumor necrosis factor): marker via orthology, IEA based on Tnf (Rno)
- LOC105946938 (interleukin-1 beta-like): marker via orthology, IEA based on Il1b (Rno)

Identifier: DOID:9402
Synonyms: epididymitides
Parent terms: is a epididymis disease
